GO term: regulation of B cell activation
Species: Gallus gallus
Database: Gene Ontology annotations
Description: Any process that modulates the frequency, rate or extent of B cell activation.
Identifier: GO:0050864
Synonyms: regulation of B lymphocyte activation; regulation of B-cell activation; regulation of B-lymphocyte activation
Parent terms: is a regulation of lymphocyte activation
Regulates: regulates B cell activation
Child terms with annotated genes: regulation of B cell proliferation (27); regulation of isotype switching (14); regulation of B cell differentiation (8); negative regulation of B cell activation (12); positive regulation of B cell activation (33)
Aspect: biological process
Evidence codes: IBA biological aspect of ancestor; IEA electronic annotation

Genes annotated directly (2):
- IL10 (interleukin 10): involved in, IEA
- PPP2R3C (protein phosphatase 2 regulatory subunit B''gamma): involved in, IBA

Further genes annotated to more specific terms (51):
ATM, CD74, SHLD2, TNIP2, PMS2, AKIRIN2, RC3H1, PAXIP1, SAMSN1, IKZF3, NCKAP1L, AHR1A, ATP11C, SHLD3, A0A8V0XN35, PTPRC, INPP5D, SASH3, NFATC2, CLCF1, PARP3, EPHB2, A0A3Q3ASC7, RIF1, PCID2,
P01875, CD38, LAPTM5, CD81, TNFRSF21, TFRC, A0A3Q2TUG5, MZB1, BCL2, MIF, ZFP36L2, MSH2, A0A8V0YJ50, TNFRSF13B, FOXJ1, VAV3, TP53BP1, SUPT6H, SFRP1, SH3KBP1, TNFAIP3, MSH6, HMCES, BCL6, SLC15A4,
BANK1
